Goblet cells, Intestine
Homo sapiens, singleCellBase

Subtypes: Goblet 1; Goblet 2; Goblet 3
Papers: Spatiotemporal analysis of Human intestinal development at single-cell resolution | Single-cell transcriptome analysis reveals differential nutrient absorption functions in Human intestine
Tissue: Intestine

Markers, PMID 33406409 (5):
- UBE2C (ubiquitin conjugating enzyme E2 C)
- TFF3 (trefoil factor 3)
- MKI67 (marker of proliferation Ki-67)
- MUC2 (mucin 2, oligomeric mucus/gel-forming)
- PBK (PDZ binding kinase)

Markers, PMID 33406409 (5):
- MUC2 (mucin 2, oligomeric mucus/gel-forming)
- MYC (MYC proto-oncogene, bHLH transcription factor)
- PTGDR (prostaglandin D2 receptor)
- TFF3 (trefoil factor 3)
- TRABD2A (TraB domain containing 2A)

Markers, PMID 33406409 (5):
- ATOH1 (atonal bHLH transcription factor 1)
- MUC2 (mucin 2, oligomeric mucus/gel-forming)
- SPDEF (SAM pointed domain containing ETS transcription factor)
- TFF3 (trefoil factor 3)
- WFDC2 (WAP four-disulfide core domain 2)

Markers, PMID 31753849 (6):
- ITLN1 (intelectin 1)
- ZG16 (zymogen granule protein 16)
- TFF3 (trefoil factor 3)
- FFAR4 (free fatty acid receptor 4)
- SPINK4 (serine peptidase inhibitor Kazal type 4)
- CLCA1 (chloride channel accessory 1)
